# Tetracycline

Organism: Homo sapiens
Source: Harmonizome dataset CTD Gene-Chemical Interactions
Set type: chemical
Association: gene-chemical associations by manual literature curation
Measurement: association by literature curation

A broad-spectrum polyketide antibiotic produced by the Streptomyces genus of actinobacteria. (Chemical Entities of Biological Interest Ontology, CHEBI_27902)

Genes (22):
ABCC4, AK4, BCKDHA, CYP3A4, GLUD1, GSTM3, GSTP1, HSPD1, IL1B, ME1, MMP13, MMP2, MMP3, MMP8, NDRG2, PRNP, SLC22A6, SLC22A7, SLC22A8, SLC22A9, TF, TOP2A

Link: http://ctdbase.org/detail.go?type=chem&acc=D013752
